abolished protein localization to centromere during vegetative growth
Schizosaccharomyces pombe, PomBase single-locus phenotype annotations

A cell phenotype observed in the vegetative growth phase of the life cycle in which the localization of a protein to the centromere of a chromosome does not occur.

Identifier: FYPO:0000634
Synonyms: abolished protein localisation to centromere during vegetative growth; abolished protein localisation to chromosome, centromeric region during vegetative growth; abolished protein localization to chromosome, centric region during vegetative growth; abolished protein localization to chromosome, centromeric region during vegetative growth; protein localization to centromere abolished during vegetative growth
Parent terms: is a abnormal protein localization to centromere during vegetative growth; is a abolished protein localization during vegetative growth
Child terms with annotated genes: abolished protein localization to centromeric chromatin during vegetative growth (15)

Genes whose perturbation gives this phenotype (12):
- chp1 (heterochromatin (HP1) family chromodomain protein Chp1): chp1delta (deletion, microscopy) PMID:31000521
- clr4 (histone lysine H3-K9 methyltransferase (Suv39) Clr4): clr4delta (deletion, Other) PMID:21151114
- cnp1 (centromere-specific histone H3 CENP-A): cnp1-CATDdelta (other, Overexpression, microscopy) PMID:25298518
- cnp20 (centromere receptor protein cnp20): cnp20-D55 (partial_amino_acid_deletion, Not assayed or wild type, reporter gene assay) PMID:34810257; cnp20-9 (amino_acid_mutation, Not assayed or wild type, cell growth assay) PMID:34810257; cnp20-14D (amino_acid_mutation, Not assayed or wild type, microscopy) PMID:34810257
- mis16 (histone H4 chaperone, CENP-A recruiting complex CENP-A chaperone Mis16): mis16-53 (unknown, Not assayed or wild type, microscopy) PMID:19217403
- mis18 (kinetochore protein Mis18): mis18-262 (amino_acid_mutation, Not assayed or wild type, Chromatin immunoprecipitation experiment) PMID:19217403; mis18-262 (amino_acid_mutation, Not assayed or wild type, microscopy) PMID:19217403
- mis19 (protein Mis19): mis19-1 (amino_acid_mutation, Not assayed or wild type, microscopy) PMID:24774534; kis1-1 (amino_acid_mutation, Not assayed or wild type, microscopy) PMID:25375240
- mis6 (centromere connector protein mis6): mis6-302 (amino_acid_mutation, Not assayed or wild type, microscopy) PMID:17035632; mis6-302 (amino_acid_mutation, Not assayed or wild type, microscopy) PMID:19217403
- nda3 (beta-1 tubulin): nda3-KM311 (amino_acid_mutation, Not assayed or wild type, microscopy) PMID:19217403
- pds5 (sister chromatid cohesion factor Pds5): pds5delta (deletion, microscopy) PMID:20929775
- scm3 (CENP-A histone chaperone Scm3): scm3-CT-4A (amino_acid_deletion_and_mutation, Ectopic, microscopy) PMID:38084929; scm3-19 (amino_acid_mutation, Not assayed or wild type, microscopy) PMID:19217403; scm3-19 (amino_acid_mutation, Not assayed or wild type, Chromatin immunoprecipitation experiment) PMID:19217403; 5 more
- swi6 (heterochromatin (HP1) family chromodomain protein Swi6): swi6delta (deletion, microscopy) PMID:20929775; swi6delta (deletion, microscopy) PMID:31000521

Further genes annotated to more specific terms (7):
- ago1 (argonaute)
- dcr1 (dicer)
- ers1 (RNA-silencing factor Ers1)
- mcl1 (DNA polymerase alpha accessory factor Mcl1)
- rdp1 (RNA-directed RNA polymerase (RDRC) Rdp1)
- sim4 (kinetochore protein sim4)
- tas3 (RITS complex subunit 3)
